chemoattractant activity involved in axon guidance
Homo sapiens, Gene Ontology annotations

Any chemoattractant activity that is involved in axon guidance.

Identifier: GO:1902379
Synonyms: chemoattractant activity involved in axon pathfinding
Parent terms: is a chemoattractant activity
Aspect: molecular function
Evidence codes: IEA electronic annotation; TAS traceable author statement

Genes annotated directly (2):
- GDNF (glial cell derived neurotrophic factor): enables, TAS PMID:22998873
- WNT5A (Wnt family member 5A): enables, IEA
